Organism: Rattus norvegicus
Source: Gene Ontology annotations
Aspect: molecular function
Evidence codes: IBA biological aspect of ancestor; IEA electronic annotation; ISO sequence orthology; ISS sequence or structural similarity

Genes annotated directly (1):
- Enpp6 (ectonucleotide pyrophosphatase/phosphodiesterase 6): enables, IEA; ISS; IBA; ISO

GO term: glycerophosphocholine cholinephosphodiesterase activity
Catalysis of the reaction: sn-glycero-3-phosphocholine + H2O = choline phosphate + glycerol + H+.
Identifier: GO:0047390
Parent terms: is a phosphoric diester hydrolase activity
